# SNU1105_CENTRAL_NERVOUS_SYSTEM

Organism: Homo sapiens
Source: Harmonizome dataset CCLE Cell Line Proteomics
Set type: cell line
Association: gene-cell line associations by differential expression of genes across cell lines
Measurement: protein expression by mass spectrometry

Glioblastoma cell line (Cancer Cell Line Encyclopedia)

Genes (311):
BCL7A, PASK, MYO5B, ISOC2, PSMA7, MRPL18, POLR2J, EIF3G, VPS37C, RSAD1, AUH, CDC42EP2, ACTR6, PHF12, POU3F3, UBN2, DPEP1, DDIT3, HLA-F, ELMO3, ITFG2, ZNF516, DOLPP1, RAB11FIP1, KRT4,
CDK8, PHKA2, LUC7L, ATP5MG, ZCCHC7, SP100, PEX1, OCLN, ACSS3, BAIAP2L1, CBLL1, KRT14, SETD1B, GTF3C3, ADGRF1, ACOX1, TERF1, R3HDM4, SMAD2, GEMIN7, HOGA1, NOS1AP, B3GNT3, DDRGK1, STRBP,
ATRX, GTF3C5, NT5C3A, UBLCP1, AGTPBP1, AACS, SERPINI1, ZCCHC3, EDC4, LTAP1, EXOC7, MIOS, PPM1B, EPHA1, PES1, NHEJ1, LRRFIP1, SLC15A4, AGRN, STUB1, TLCD3A, SMIM7, CDH6, JADE2, TIMM8B,
ACIN1, ERCC5, ABCC2, CDC42BPG, NCOA2, AKIRIN2, UQCC2, PI4KAP2, NOL4L, FRRS1, MRPL53, RNF170, USP9X, GALNT7, DNAJC19, GALNT14, ZNF3, PSMF1, AQP3, RRBP1, MICU1, MLX, RPL35A, CLYBL, HAUS4,
LRP1B, MARS1, NTAN1, SPCS1, ATAT1, UQCRH, MLXIP, ZNF8, WBP4, ZFAND2B, CWC27, SLTM, PSMA5, FLRT3, CAMSAP3, COLEC12, MST1R, BACH2, COL17A1, SLC52A1, ITGB6, ASNSD1, CCNH, ARHGAP26, DHFR,
KBTBD7, POLR2H, NAP1L1, MRPL10, SERPINB9, OS9, MAP9, CRABP1, PLEKHO2, PLAA, RPS6, GFUS, SMARCD3, PLCB1, HIVEP1, RPL7, VPS35, LETMD1, ICAM2, CENPU, ACP1, SLC25A19, MPV17, SESN2, ACTN1,
FMR1, VPS36, TTC38, ATP5IF1, SLX4, DYNC1LI1, CFH, MTOR, GNAS, APMAP, ALKBH7, IFT172, KGD4, PKMYT1, MEF2A, DNAL4, RNF114, CISD2, PPIA, ING5, TMEM41B, RNF216, MRI1, H2AZ2, ZNRF2,
ZC3H6, LNX2, CENPQ, MTMR12, PTBP1, THOC7, MRPL49, WDR89, MYO1D, SRSF6, DVL2, CBX4, ATXN10, POC1B, TSEN15, NSUN7, HAUS1, GRSF1, TNFAIP8, CACUL1, RNASEH2A, UBXN7, WDR54, KTI12, TRRAP,
NUMA1, GPD2, SSBP1, AKAP10, UBXN4, SRPX, ST7, API5, TOP3A, DNM1L, MCEE, NKX2-1, B4GALT5, DMAC2, RARS1, RBM45, FSAF1, GFM1, SORBS1, EIF4EBP2, MRPS12, PPP2R5A, TBC1D7, UBL4A, NFYC,
IFT38, HNRNPDL, PPP1R12B, ARCN1, TOMM7, RNF40, GMPR2, EIF4ENIF1, AK1, CHKB, LSM8, NDUFAF7, NACA4P, ARPC2, CCDC77, MED21, ISG15, FRK, CDT1, RAMAC, ALDH1A1, NENF, RPL8, ABCB7, WDR53,
NIPSNAP1, PCYT2, C14orf119, CEP63, JCAD, SDK1, NUCKS1, YARS1, PPP3CC, HSCB, MANF, PLS3, EXOSC5, PAFAH1B3, RRP8, CYB5A, TPMT, EIF2S1, PSME2, PHF20L1, MRPS31, PODXL2, ZDHHC18, CLEC11A, HSD17B8,
PGPEP1, DDX21, SPRR3, SH3GLB1, SMARCC2, GRB7, ADD1, CASP8, RANGAP1, USP15, TAX1BP1, PCNT, TAF9, ARHGDIA, DACH1, FGFR1, KYAT1, KANSL2, TTC7A, RRP9, WDR47, ITM2C, CLASRP, TUBAL3, PFN1,
EDF1, ALMS1, ARRB2, PSMD6, ASPSCR1, CDC42BPB, SEC24D, CFB, FIP1L1, TAF8, CASP9

Link: https://depmap.org/portal/cell_line/SNU1105_CENTRAL_NERVOUS_SYSTEM
